Organism: Homo sapiens
Source: Enrichr
Each entry lists genes whose proteins contain a domain or belong to a family.

Vps5: SNX5, SNX2, SNX1, SNX32, SNX6
LTD: LMNA, LMNTD1, LMNTD2, LMNB1, LMNB2
LisH: TBL1XR1, KATNAL2, GID8, PAFAH1B1, TBL1X, TBL1Y, RANBP9, RANBP10
Biotin carb C: PC, PCCA, MCCC1, ACACB, ACACA
Biotin carb N: PC, PCCA, MCCC1, ACACB, ACACA
Syntaxin: STX16, STX19, STX4, STX3, STX2, STX1B, STX1A, STX11
Ins145 P3 rec: RYR2, RYR3, RYR1, ITPR2, ITPR3, ITPR1
DZF: ZFR2, ZFR, STRBP, ILF2, ILF3
ICAM N: ICAM3, ICAM4, ICAM5, ICAM1, ICAM2
Peptidase C48: SENP7, SENP8, SENP5, SENP6, SENP3, SENP1, SENP2
CBM 21: PPP1R3G, PPP1R3D, PPP1R3C, PPP1R3F, PPP1R3E, PPP1R3B, PPP1R3A
Ca chan IQ: CACNA1A, CACNA1S, CACNA1C, CACNA1B, CACNA1E, CACNA1D, CACNA1F
BRO1: BROX, RHPN2, RHPN1, RHPN2P1, PTPN23, PDCD6IP
RBD: RGS14, RGS12, BRAF, ARAF, TIAM1, RAF1
Thiolase N: HADHB, SCP2, ACAT1, ACAA2, ACAA1, ACAT2
Thiolase C: HADHB, SCP2, ACAT1, ACAA2, ACAA1, ACAT2
Atg8: MAP1LC3A, GABARAP, GABARAPL3, GABARAPL2, MAP1LC3C, GABARAPL1, MAP1LC3B, MAP1LC3B2
Propep M14: CPA4, CPA3, CPA2, CPA1, CPB2, CPB1, CPA6, CPA5
FA desaturase: FADS3, FADS6, SCD5, DEGS2, FADS2B, DEGS1, FADS2, FADS1
E2F CC-MB: E2F1, E2F2, E2F3, E2F4, E2F5, E2F6
Neuralized: NEURL1B, NEURL3, NEURL4, NEURL1, NEURL2
EF-hand 2: DTNA, DTNB, DMD, UTRN, DYTN, DRP2
EF-hand 3: DTNA, DTNB, DMD, UTRN, DYTN, DRP2
LCCL: VIT, CRISPLD2, CRISPLD1, DCBLD1, DCBLD2, COCH
DDE Tnp 1 7: PGBD2, PGBD3, PGBD4, PGBD5, ERCC6, PGBD1
U-box: UBOX5, PRPF19, RBBP6, WDSUB1, UBE4A, UBE4B, STUB1
RIIa: CABYR, PRKAR1B, PRKAR1A, PRKAR2B, PRKAR2A, SPA17, RIIAD1
RAP: FASTKD1, FASTKD2, FASTKD3, FASTK, FASTKD5, FASTKD4
Glyco transf 64: EXT2, EXTL1, EXTL3, EXTL2, EXT1
Rab bind: RGPD1, RGPD6, GCC2, RGPD8, RGPD3, RGPD2, RGPD5, RGPD4
4HBT: THEM4, ACOT11, ACOT12, ACOT13, THEM5, LOC344967, ACOT7
M20 dimer: PM20D2, ACY1, CNDP1, CNDP2, PM20D1
FAD binding 1: MTRR, POR, NOS3, NOS1, NOS2, NDOR1
zf-3CxxC: RTP5, RTP3, RTP4, RTP1, RTP2, ZAR1L, ZAR1
Brix: IMP4, PPAN, BRIX1, RPF1, RPF2
Ldh 1 C: LDHC, LDHB, LDHA, UEVLD, MDH2, MDH1, LDHAL6A, LDHAL6B
Lipoxygenase: ALOX5, ALOX15, ALOX12B, ALOX12, ALOXE3, ALOX15B
TMC: TMC2, TMC1, TMC8, TMC7, TMC6, TMC5, TMC4, TMC3
LRAT: PLAAT3, PLAAT2, PLAAT4, LRATD2, LRATD1, PLAAT5, LRAT, PLAAT1
FAD binding 8: DUOX1, DUOX2, NOX4, NOX5, CYBB, NOX1, NOX3

Collection: Pfam Domains 2019
